Organism: Rattus norvegicus
Source: Gene Ontology annotations
Aspect: molecular function
Evidence codes: IBA biological aspect of ancestor; IDA direct assay; IEA electronic annotation; ISO sequence orthology; ISS sequence or structural similarity

Genes annotated directly (18):
- Faf1 (Fas associated factor 1): enables, IBA; ISO
- Faf2 (Fas associated factor family member 2): enables, IBA; ISO
- Hspb1 (heat shock protein family B (small) member 1): enables, IDA PMID:12897149
- Marchf7 (membrane associated ring-CH-type finger 7): enables, ISS; IBA; ISO
- Nbr1 (NBR1, autophagy cargo receptor): enables, ISS; ISO
- Nploc4: enables, IDA PMID:18775313
- Nsfl1c (NSFL1 cofactor): enables, IDA PMID:18775313; IBA
- Nup62 (nucleoporin 62): enables, ISS; ISO
- Optn (optineurin): enables, IDA PMID:21059646
- Otub1: enables, ISS; IBA; ISO
- Otub1l1: enables, IBA; IEA
- Rad23a (RAD23 nucleotide excision repair protein A): enables, IBA; IEA
- Rbck1 (RANBP2-type and C3HC4-type zinc finger containing 1): enables, ISS; ISO
- Tsg101 (tumor susceptibility 101): enables, IBA; ISO
- Ubap1 (ubiquitin-associated protein 1): enables, IEA; ISS; IBA; ISO
- Ubr5: enables, IEA; ISS; ISO
- Ubxn7 (UBX domain protein 7): enables, IBA; IEA; ISO
- Vps28 (VPS28 subunit of ESCRT-I): enables, IBA; IEA; ISO

Genes annotated directly: enables, IEA; ISO (20):
- Uchl1
- Mdm2 (MDM2 proto-oncogene)
- Usp5
- Tnfaip3 (TNF alpha induced protein 3)
- Smad3 (SMAD family member 3)
- Gga3 (golgi associated, gamma adaptin ear containing, ARF binding protein 3)
- Tom1 (target of myb1 membrane trafficking protein)
- Fbxo7 (F-box protein 7)
- Eps15 (epidermal growth factor receptor pathway substrate 15)
- Rnf19b (ring finger protein 19B)
- Vps36 (vacuolar protein sorting 36 homolog)
- Dnajb2 (DnaJ heat shock protein family (Hsp40) member B2)
- Klf1 (KLF transcription factor 1)
- Nod2 (nucleotide-binding oligomerization domain containing 2)
- Rev1 (REV1, DNA directed polymerase)
- Birc2 (baculoviral IAP repeat-containing 2)
- Nod1 (nucleotide-binding oligomerization domain containing 1)
- Rnf31 (ring finger protein 31)
- N4bp1 (Nedd4 binding protein 1)
- Dhx16 (DEAH-box helicase 16)

Genes annotated directly: enables, IEA; IBA (4):
- Tollip (toll interacting protein)
- Ascc2 (activating signal cointegrator 1 complex subunit 2)
- Ubap1l
- Hgs (hepatocyte growth factor-regulated tyrosine kinase substrate)

Genes annotated directly: enables, IEA (17):
AABR07034438.1, Amfr, Aup1, Cuedc1, Cuedc2, Faap20, Gga1, Gga2, N4bp2, Rnf8, Smarcad1, Stam, Stam2, Tab2, Tab3, Tom1l1, Tom1l2

Genes annotated directly: enables, ISO (18):
- Zfand2b (zinc finger AN1-type containing 2B)
- Rad18
- Usp13
- Adam17 (ADAM metallopeptidase domain 17)
- Hdac6 (histone deacetylase 6)
- Uchl3
- Sem1 (SEM1 26S proteasome subunit)
- Trim32 (tripartite motif-containing 32)
- Cxcr4 (C-X-C motif chemokine receptor 4)
- Top2a (DNA topoisomerase II alpha)
- Tp53inp2 (tumor protein p53 inducible nuclear protein 2)
- Nedd4
- Jarid2 (jumonji and AT-rich interaction domain containing 2)
- Ube2n (ubiquitin-conjugating enzyme E2N)
- Sirt2 (sirtuin 2)
- Rnft1 (ring finger protein, transmembrane 1)
- Ubxn1 (UBX domain protein 1)
- Mvb12a (multivesicular body subunit 12A)

Genes annotated directly: enables, ISS; IEA; ISO (6):
- Prkn
- Rnf168 (ring finger protein 168)
- Rnf185 (ring finger protein 185)
- Sprtn (SprT-like N-terminal domain)
- Sqstm1 (sequestosome 1)
- Usp16

Genes annotated directly: enables, IBA (7):
Ubxn10, Rae1, Rad23b, Ubxn2b, Ubxn2a, Uevld, Ubxn11

Shown not to apply (4):
- Mvb12b (multivesicular body subunit 12B): enables, ISO
- Otulinl (OTU deubiquitinase with linear linkage specificity like): enables, ISS; ISO
- Usp33: enables, ISO
- Uspl1: enables, ISO

Further genes annotated to more specific terms (2):
- Ikbkg (inhibitor of nuclear factor kappa B kinase regulatory subunit gamma)
- Map3k7 (mitogen activated protein kinase kinase kinase 7)

GO term: ubiquitin binding
Binding to ubiquitin, a protein that when covalently bound to other cellular proteins marks them for proteolytic degradation.
Identifier: GO:0043130
Parent terms: is a ubiquitin-like protein binding
Child terms with annotated genes: linear polyubiquitin binding (3)
